# luteolin CTD 00007430

Organism: Homo sapiens
Source: Enrichr library DSigDB
Set type: genes related to a drug: targets, kinase assay hits, perturbation signatures and literature links
Resource: http://tanlab.ucdenver.edu/DSigDB/DSigDBv1.0/

Genes (120):
ABCC1, ABCG2, AGER, AHR, AKT1, ALDH1A1, ALOX15, ALOX15B, ALPI, APP, BAX, BAZ2B, BCL2, BCL2L1, BIRC2, BLM, CASP3, CASP7, CASP8, CASP9, CAT, CBR3, CCN5, CCNA2, CCNB1,
CD40, CD74, CDK1, CDK2, CDKN1A, CDKN1B, CDKN2C, CFTR, CLK3, CSF2, CSNK1G2, CYBB, CYP1A1, CYP1A2, CYP1B1, CYP3A4, CYP3A5, DRD3, EGF, EGFR, EGR1, EHMT2, ESR1, ESR2, FBP1,
FEN1, FOS, FOSB, GAA, GADD45B, GPR35, GSK3B, GSTO1, HPGD, HSD17B10, ICAM1, IL1B, IL4, JUN, JUNB, JUND, KDM4A, KDM4E, MAPK1, MAPK10, MAPK3, MAPK8, MAPK9, MAPT, MCL1,
MMP1, MMP9, NFKB1, NFKBIA, NFKBIB, NR1D1, PAFAH1B2, PAFAH1B3, PARP1, PIM2, PLK1, POLB, POLH, POLI, POLK, PSCA, PSIP1, PTGS2, PTK2, RECQL, RELA, SELE, SFN, SMN1, SMN2,
SOD1, STAT3, STK16, TBK1, TNF, TNFAIP3, TNFRSF10B, TNFSF10, TP53I3, TP63, TP73, TRA, TYR, UGT1A1, UGT1A3, VAV3, VCAM1, VEGFA, WRN, XIAP
